Organism: Homo sapiens
Source: ChIP-Atlas target genes
Method: ChIP-seq peaks within 1 kb of the transcription start site, averaged over public experiments; at most 1,000 genes are listed

Genes ranked by mean peak score (15):
- MTRNR2L10 (MT-RNR2 like 10 (pseudogene))
- RGPD2 (RANBP2 like and GRIP domain containing 2)
- RGPD1 (RANBP2 like and GRIP domain containing 1)
- MTRNR2L9 (MT-RNR2 like 9 (pseudogene))
- MTRNR2L6 (MT-RNR2 like 6 (pseudogene))
- MTRNR2L2 (MT-RNR2 like 2 (pseudogene))
- MTRNR2L8 (MT-RNR2 like 8 (pseudogene))
- GAP43 (growth associated protein 43)
- MYOD1 (myogenic differentiation 1)
- SEMA3F (semaphorin 3F)
- CXCR5 (C-X-C motif chemokine receptor 5)
- PAX7 (paired box 7)
- CDH5 (cadherin 5)
- CDH1 (cadherin 1)
- ID3 (inhibitor of DNA binding 3)

Factor: ID2 (inhibitor of DNA binding 2)
